Organism: Dictyostelium discoideum
Source: Gene Ontology annotations
Aspect: molecular function
Evidence codes: IBA biological aspect of ancestor

Genes annotated directly (1):
- glk (hypothetical protein): enables, IBA

GO term: ADP-specific glucokinase activity
Catalysis of the reaction: ADP + D-glucose = AMP + D-glucose 6-phosphate.
Identifier: GO:0043843
Parent terms: is a kinase activity; is a phosphotransferase activity, alcohol group as acceptor
